# rab11fip1

Organism: Homo sapiens
Source: Harmonizome dataset GeneRIF Biological Term Annotations
Set type: biological term
Association: gene-biological term associations from literature-supported statements describing functions of genes
Measurement: association by literature curation

RAB11 family interacting protein 1 (class I). This gene encodes one of the Rab11-family interacting proteins (Rab11-FIPs), which play a role in the Rab-11 mediated recycling of vesicles. The encoded protein may be involved in endocytic sorting, trafficking of proteins including integrin subunits and epidermal growth factor receptor (EGFR), and transport between the recycling endosome and the trans-Golgi network. Alternative splicing results in multiple transcript variants. A pseudogene is described on the X chromosome. [provided by RefSeq, Dec 2013] (NCBI Entrez Gene Database, 80223)

Genes (2):
RAB11A, RAB11FIP1
